GO term: synaptic vesicle cycle
Species: Mus musculus
Database: Gene Ontology annotations
Description: A biological process in which synaptic vesicles are loaded with neurotransmitters, move to the active zone, exocytose and are then recycled via endocytosis, ultimately leading to reloading with neurotransmitters.
Identifier: GO:0099504
Parent terms: is a establishment of localization in cell; is a vesicle-mediated transport in synapse
Child terms with annotated genes: synaptic vesicle exocytosis (62); synaptic vesicle recycling (72); synaptic vesicle clustering (13); synaptic vesicle lumen acidification (20); neurotransmitter loading into synaptic vesicle (10)
Aspect: biological process
Evidence codes: IDA direct assay; IEA electronic annotation; IMP mutant phenotype; ISO sequence orthology

Genes annotated directly (6):
- Atg7 (autophagy related 7): involved in, IDA (occurs in dopaminergic synapse; occurs in striatum) PMID:22542182; IMP (occurs in dopaminergic synapse; occurs in striatum) PMID:22542182
- Brsk1 (BR serine/threonine kinase 1): involved in, IMP (occurs in CA1 field of hippocampus; occurs in CA2 field of hippocampus; occurs in CA3 field of hippocampus) PMID:26444684
- Stxbp5 (syntaxin binding protein 5 (tomosyn)): involved in, ISO
- Syn1 (synapsin I): involved in, IDA (occurs in Schaffer collateral - CA1 synapse) PMID:7902212; IMP (occurs in Schaffer collateral - CA1 synapse) PMID:7902212; IEA
- Syn2 (synapsin II): involved in, IDA (occurs in Schaffer collateral - CA1 synapse) PMID:7777057; IMP (occurs in Schaffer collateral - CA1 synapse) PMID:7777057; IEA
- Syn3 (synapsin III): involved in, IDA (occurs in hippocampal formation) PMID:12040043; IMP (occurs in hippocampal formation) PMID:12040043; IEA

Further genes annotated to more specific terms (162):
Amph, Ap1g1, Ap1s2, Ap2a1, Ap2a2, Ap2b1, Ap2m1, Ap2s1, Ap3b2, Ap3d1, Ap3m2, Ap3s1, Ap3s2, Arf6, Atp6ap1, Atp6ap2, Atp6v0a1, Atp6v0a4, Atp6v0c, Atp6v0d1, Atp6v0e2, Atp6v1a, Atp6v1b1, Atp6v1b2, Atp6v1c1,
Atp6v1d, Atp6v1e1, Atp6v1f, Atp6v1g1, Atp6v1g2, Atp6v1g3, Atp6v1h, Atp8a1, Bcl2l1, Bin1, Bloc1s6, Bltp1, Bsn, Btbd8, Cacna1a, Cadps, Cadps2, Canx, Capn2, Cd24a, Cdh2, Cdk5, Clcn3, Clta, Cltb,
Cltc, Cplx1, Cplx2, Cplx3, Cplx4, Ctbp1, Ctnnb1, Ddc, Dennd1a, Diaph1, Dnajc6, Dnm1, Dnm1l, Dnm2, Dnm3, Doc2a, Doc2b, Doc2g, Efr3a, Eps15l1, Erc1, Erc2, Fcho1, Fcho2, Git1,
Git2, Grn, Itsn1, Itsn2, Lrrk2, Myo5b, Napa, Nlgn1, Nlgn3, Nrxn1, Ophn1, Otof, P2rx7, Pacsin1, Pclo, Picalm, Pik3c3, Ppfia3, Prkaca, Prrt2, Rab27b, Rab3a, Rab5a, Rab7, Reln,
Rims1, Rims2, Rims3, Rph3a, Rph3al, Scrib, Sgip1, Sh3gl1, Sh3gl2, Slc17a5, Slc17a6, Slc17a7, Slc17a8, Slc18a1, Slc18a2, Slc18a3, Slc32a1, Snap23, Snap25, Snap29, Snap47, Snap91, Snapin, Snca, Sncb,
Sncg, Sptbn2, Ston1, Ston2, Stx11, Stx19, Stx1a, Stx1b, Stx2, Stx4a, Stxbp1, Stxbp2, Stxbp3, Sv2a, Syndig1, Synj1, Synj2, Syt1, Syt10, Syt11, Syt12, Syt13, Syt2, Syt4, Syt5,
Syt7, Syt8, Syt9, Tbc1d24, Th, Trim9, Unc13a, Unc13b, Unc13c, Vamp1, Vamp2, Vamp7
